GO term: glycine N-benzoyltransferase activity
Species: Mus musculus
Database: Gene Ontology annotations
Description: Catalysis of the reaction: benzoyl-CoA + glycine = N-benzoylglycine + CoA + H+.
Identifier: GO:0047962
Parent terms: is a acyltransferase activity, transferring groups other than amino-acyl groups
Aspect: molecular function
Evidence codes: IBA biological aspect of ancestor; IEA electronic annotation; ISO sequence orthology; ISS sequence or structural similarity

Genes annotated directly (2):
- Glyat (glycine-N-acyltransferase): enables, IEA; ISS; IBA; ISO
- Gm4952 (predicted gene 4952): enables, ISO
